Organism: Xenopus laevis
Source: Gene Ontology annotations
Aspect: molecular function
Evidence codes: IEA electronic annotation

Genes annotated directly: enables, IEA (7):
- lpcat1.S (lysophosphatidylcholine acyltransferase 1 S homeolog)
- lpcat2.S (lysophosphatidylcholine acyltransferase 2 S homeolog)
- lpcat3.L (lysophosphatidylcholine acyltransferase 3 L homeolog)
- lpcat3.S (lysophosphatidylcholine acyltransferase 3 S homeolog)
- lpcat4.S (lysophosphatidylcholine acyltransferase 4 S homeolog)
- prdx6.L (peroxiredoxin 6 L homeolog)
- prdx6.S (peroxiredoxin 6 S homeolog)

GO term: 1-acylglycerophosphocholine O-acyltransferase activity
Catalysis of the reaction: 1-acyl-sn-glycero-3-phosphocholine + acyl-CoA = phosphatidylcholine + CoA.
Identifier: GO:0047184
Parent terms: is a acyltransferase activity, transferring groups other than amino-acyl groups
